PIPERINE
Homo sapiens, Harmonizome dataset DGIdb Drug Targets 2026

A N-acylpiperidine that is piperidine substituted by a (1E,3E)-1-(1,3-benzodioxol-5-yl)-5-oxopenta-1,3-dien-5-yl group at the nitrogen atom. It is an alkaloid isolated from the plant Piper nigrum. (Chemical Entities of Biological Interest Ontology, CHEBI_28821)

Link: https://dgidb.org/results?searchType=drug&searchTerms=PIPERINE
Set type: drug
Association: protein-drug associations by data aggregation and curation
Measurement: association by data aggregation

Genes (11):
MAOA, AHR, TRPV1, BRCA1, SMN2, SMN1, NPC1, RAB9A, HPGD, ATAD5, CYP3A4
